Organism: Homo sapiens
Source: GeneSigDB
Tissue: Breast
Study organism: Human
Platform: affy_U133Plus2
Source paper: PMID 18698033, tableS1-STAT11

Genes (95):
ACP5, ADA2, ADAMDEC1, APOC1, ARHGAP15, BIRC3, BST2, BTN3A2, CCL5, CCL8, CCRL2, CD2, CD3G, CD40LG, CD48, CD69, CLEC4A, CTSC, CXCL10, CXCL11, CXCL9, CYTIP, DDAH2, DDX60, DHX58,
DNAL4, EBI3, EFNA1, ETV7, FASLG, FGL2, GABBR1, GLRX, GPR171, GPR18, GPR183, GZMK, HCLS1, HCP5, HERC5, HERC6, IDO1, IFI30, IFI44L, IFI6, IFIT3, IFIT5, IFITM1, IGSF6, IL18,
IPCEF1, IRF1, IRF8, ISG15, ITGB2, KLRC3, KLRK1, LAG3, LAMP3, LAPTM5, LILRA4, LYZ, MX1, MX2, NMI, P2RX5, PIM2, PLA2G7, PLAC8, PSME1, PTPN7, RAB8A, RASGRP1, REC8, RFX5,
RIGI, RP11-1280I22.1, RSAD2, RTP4, SECTM1, SH2D1A, SHFL, SNX10, SP140, SPOCK2, STAT1, STAT4, TAP1, TFEC, TRAF3, TRGC2, TRIM22, TYMP, VAV1, ZC3HAV1

Signature: Breast_Desmedt08_95genes_STAT1_Module
Supplementary Table 1-STAT1 Gene Module; Immune response gene module; the module was populated by genes being significantly correlated to STAT1  a well-known immune response-related gene  as determined by a cross-validation strategy in a meta-analytical framework 
